# trimming of terminal mannose on C branch (GO:0036510)

Organism: Mus musculus
Source: miEAA, GO Annotations indirect mature

microRNAs (7):
- mmu-miR-741-3p
- mmu-miR-185-5p
- mmu-miR-3473a
- mmu-miR-34b-5p
- mmu-miR-340-5p
- mmu-miR-882
- mmu-miR-149-5p
